Organism: Pseudomonas aeruginosa PAO1
Source: Gene Ontology annotations
Aspect: biological process
Evidence codes: IEA electronic annotation

Genes annotated directly (1):
- PA3628 (esterase): involved in, IEA

Further genes annotated to more specific terms (1):
adhC

GO term: formaldehyde metabolic process
The chemical reactions and pathways involving formaldehyde (methanal, H2C=O), a colorless liquid or gas with a pungent odor, commonly used as a fixative or an antibacterial agent.
Identifier: GO:0046292
Synonyms: formaldehyde metabolism; methanal metabolic process; methanal metabolism
Parent terms: is a aldehyde metabolic process; is a small molecule metabolic process
Child terms with annotated genes: formaldehyde catabolic process (2)
